protein complex oligomerization
Sus scrofa, Gene Ontology annotations

The process of creating protein oligomers, compounds composed of a small number, usually between three and ten, of component monomers; protein oligomers may be composed of different or identical monomers. Oligomers may be formed by the polymerization of a number of monomers or the depolymerization of a large protein polymer.

Identifier: GO:0051259
Synonyms: protein oligomer assembly; protein oligomer formation; protein oligomerization
Parent terms: is a protein-containing complex assembly
Child terms with annotated genes: protein hexamerization (13); protein homooligomerization (143); protein tetramerization (60); protein heterooligomerization (12); protein trimerization (14)
Aspect: biological process
Evidence codes: IEA electronic annotation; ISS sequence or structural similarity

Genes annotated directly (3):
- BEST1 (bestrophin 1): involved in, IEA; ISS
- SLC31A1 (solute carrier family 31 member 1): involved in, ISS; IEA
- SLC9A1 (solute carrier family 9 member A1): involved in, ISS

Genes annotated directly: involved in, IEA (14):
WDCP BOK ZNHIT6 IFIH1 MCU HSCB TMEM70 CD247 STOML2 STING1 BLM SNUPN FGD4 CLDN1

Further genes annotated to more specific terms (174):
A0A287AC80, A0A8W4F728, ACACA, ACACB, ACOT13, ALAD, ALDH1A3, ALDH9A1, ALOX5AP, APIP, APPL2, AQP11, AQP2, AQP5, ATL1, ATL2, ATL3, BEND3, C9, CALHM1, CALHM3, CARD11, CD74, CDADC1, CHMP2A,
CLYBL, COMP, CPSF7, CRTC1, CRTC2, CRTC3, CTH, DNM1, EHD4, FARSA, FIGNL1, FKRP, FUS, G3BP2, GBP5, GLRA3, GLS, GNMT, GSDMD, HCN1, HSD17B10, HSD17B8, I3LE07, ICAM5, ITPR1,
ITPR3, JMJD6, KCNA1, KCNA10, KCNA2, KCNA3, KCNA4, KCNA5, KCNA6, KCNA7, KCNB1, KCNB2, KCNC1, KCNC2, KCNC3, KCNC4, KCND1, KCND2, KCND3, KCNF1, KCNG1, KCNG2, KCNG3, KCNG4, KCNJ2,
KCNRG, KCNS1, KCNS2, KCNS3, KCNV1, KCNV2, KCTD1, KCTD10, KCTD11, KCTD12, KCTD13, KCTD15, KCTD16, KCTD17, KCTD18, KCTD19, KCTD2, KCTD21, KCTD3, KCTD4, KCTD5, KCTD6, KCTD7, KCTD8, KCTD9,
KRT1, KRT10, LETM1, LRRC8A, LRRC8C, LRRC8D, MAT2A, MBL1, ME1, MIF, MLKL, MOSPD2, MS4A1, NACC2, NINJ1, NLRP6, NME1, NME3, NME4, OTOL1, OXA1L, P2RX3, P2RX7, PKD1, PKD2L1,
PNPT1, POLQ, PRF1, PRND, PRNP, PRPS2, PXDN, RIPK2, RNF112, RNF135, RRM1, RS1, RYR1, SAMHD1, SHKBP1, SHMT2, SIGMAR1, SLC1A5, SNCA, SOD2, SPAST, STEAP4, STK3, STK4, SYCP1,
THG1L, TIFA, TK1, TMEM120A, TNFAIP1, TP53, TP53BP1, TP63, TP73, TRIM72, TRPA1, TRPM1, TRPM2, TRPM3, TRPM4, TRPM6, TRPM7, TWNK, UGDH, USP16, VASP, VSTM5, ZBTB1, ZNF777
